Organism: Sus scrofa
Source: Gene Ontology annotations
Aspect: biological process
Evidence codes: IEA electronic annotation

Genes annotated directly (2):
- ABCA12 (ATP binding cassette subfamily A member 12): involved in, IEA
- CDSN (corneodesmosin): involved in, IEA

GO term: corneocyte desquamation
The delamination process that results in the shedding of a corneocyte from the surface of the epidermis.
Identifier: GO:0003336
Synonyms: epidermal desquamation
Parent terms: is a delamination; part of corneocyte development
